# CYCLOBENZAPRINE

Organism: Homo sapiens
Source: DGIdb

Targets (9):
- APEX1 (apurinic/apyrimidinic endodeoxyribonuclease 1): DTC
- DRD1 (dopamine receptor D1): DTC
- EHMT2 (euchromatic histone lysine methyltransferase 2): DTC
- CYP2D6 (cytochrome P450 family 2 subfamily D member 6 (gene/pseudogene)): DTC
- HTR2C (5-hydroxytryptamine receptor 2C): inhibitor; ChEMBL
- CYP3A5 (cytochrome P450 family 3 subfamily A member 5): PharmGKB
- ADRA2C (adrenoceptor alpha 2C): TTD
- KCNH2 (potassium voltage-gated channel subfamily H member 2): DTC
- HTR2A (5-hydroxytryptamine receptor 2A): inhibitor; ChEMBL, TEND, TTD, TdgClinicalTrial
